Set: Congenital anomalies of skull and face bones
Species: Homo sapiens
Database: Enrichr library PheWeb 2019
Set type: genes mapped to variants associated with a trait
Resource: http://pheweb.sph.umich.edu/

Genes (18):
- AHI1 (Abelson helper integration site 1)
- BAZ1A (bromodomain adjacent to zinc finger domain 1A)
- CD180 (CD180 molecule)
- CDH7 (cadherin 7)
- CDH8 (cadherin 8)
- CFL2 (cofilin 2)
- CHCHD3 (coiled-coil-helix-coiled-coil-helix domain containing 3)
- CNTN5 (contactin 5)
- KCTD15 (potassium channel tetramerization domain containing 15)
- MAST4 (microtubule associated serine/threonine kinase family member 4)
- NFIB (nuclear factor I B)
- NLGN1 (neuroligin 1)
- NRTN (neurturin)
- RP11-389E17.1
- SHOX2 (SHOX homeobox 2)
- SRP54 (signal recognition particle 54)
- TATDN1 (TatD DNase domain containing 1)
- TGIF1 (TGFB induced factor homeobox 1)
